Gene list: PMC6592166-thnov09p4141s4.xlsx-LC506 Down 161 sigGenes log2TE-geneSymbol
Species: Homo sapiens
Database: Enrichr library Rummagene signatures
Study: PMC6592166
Set type: gene sets mined from supplementary tables of open-access papers
Resource: https://rummagene.com/

Labelled down (157):
IRAG1 PMS1 DBF4 EYA3 HMGXB3 MRPL42 SIPA1 GET1 SEC22A TCF3 BTAF1 KCNN2 IPMK CNPY4 BAZ1B ING3 CHCHD3 LTV1 ARFGEF2 L3MBTL3 SLC5A3 UCHL1 KCMF1 TRAPPC10 ATP13A3
LIME1 DENND5B TTC5 CD1D FAM50B GTF2IRD1 DIP2C GNPAT ATP9B TUBGCP3 RIT1 MTMR12 EMC2 ATG5 NIN ITGA6 SMG1 MECOM ARID2 ITGB7 SLC16A12 OXR1 CCL20 ZC3H10 PAFAH2
ATP7B FGFR3 PIM2 ARAF TIMM23B CEP120 SNAP25 TIMM23 AQP11 MAT2A CEP44 DMXL1 SENP2 NCAPG MRPS6 FERMT1 SNAPIN TPK1 HSCB KIF1A LZTFL1 DYNC2H1 SERINC2 AAMDC TVP23B
BUB1 MAN2A1 PLA2G6 PSMD3 PNPT1 RPS6KA3 LNX2 NFIL3 IGSF6 ARPC5L BARD1 GALNT1 RADX ELAC2 REXO4 MMP15 CLN3 ERBIN COMP GTF3C4 STK26 ARHGAP18 CDK14 FARS2 NEIL3
DTNA FAR1 CHPF SLC35E1 PKP4 TPCN2 MME AAAS UGT2A3 SLC35B2 TTC33 SKA1 PRP4K MSH2 MTOR ST6GALNAC6 STK25 ACACA SACK1D CCL19 CEP20 MPZL2 PANK3 INPP5F ATPSCKMT
MAD2L1 RAD50 PTRH2 MRPS9 TTF2 KSR1 CYP4V2 AFTPH TVP23C ITPRID2 FASTKD1 CCDC86 RAI1 BRPF3 ALS2 SHC2 B3GAT3 ATG3 TVP23C-CDRT4 ENPP4 CAMLG SOWAHC COG7 RPRD2 CLSPN
GALC NUP153 SLX4IP EVI5 ABCC6 STARD5 RAD1
